# Lymphoid Interstitial Pneumonia

Organism: Homo sapiens
Source: Harmonizome dataset DisGeNET Gene-Disease Associations
Set type: disease
Association: gene-disease associations curated from genetic association studies
Measurement: genetic association by data aggregation from genome-wide association and other genetic association studies

An idiopathic interstitial pneumonia which involves diffuse interstitial infiltration of involved areas mostly with T lymphocytes, plasma cells, and macrophages. Lymphoid hyperplasia is frequently seen. Onset is often slow with gradually increasing cough and breathlessness over 3 or more years. Fever, weight loss, chest pain, and arthralgia are occasionally found. Crackles may be detected as the disease progresses. (Human Disease Ontology, DOID_0050159)

Genes (16):
CXCL10, PTPN11, TNFSF11, IL6, IL18, ASXL1, WNT5A, RPTOR, TNPO1, TGFB1, BCL6, CCL5, MAPKAP1, WNT4, TP53, IGH

Link: https://www.disgenet.org/browser/0/1/0/C0264511
